# DDX53

Organism: Homo sapiens
Source: miEAA, miRTarBase mature

microRNAs (12):
hsa-miR-4474-5p hsa-miR-6758-3p hsa-miR-3672 hsa-miR-8055 hsa-miR-6895-3p hsa-miR-7110-3p hsa-miR-6864-3p hsa-miR-6873-3p hsa-miR-153-5p hsa-miR-200b-3p hsa-miR-1250-3p hsa-miR-6817-3p
